Organism: Rattus norvegicus
Source: Gene Ontology annotations
Aspect: cellular component
Evidence codes: IEA electronic annotation

Genes annotated directly: part of, IEA (4):
- LOC120094536 (U12 minor spliceosomal RNA)
- LOC120102117 (U12 minor spliceosomal RNA)
- Rnu12 (RNA, U12 small nuclear)
- Rnu12-2l (RNA, U12 small nuclear 2 like)

GO term: U12 snRNP
A ribonucleoprotein complex that contains small nuclear RNA U12, a heptameric ring of Sm proteins, as well as several proteins that are unique to the U12 snRNP, most of which remain associated with the U12 snRNA both while the U12 snRNP is free or assembled into a series of spliceosomal complexes.
Identifier: GO:0005693
Synonyms: snRNP U12
Parent terms: is a spliceosomal snRNP complex
